# cerebrooculofacioskeletal syndrome 4

Organism: Mus musculus
Source: Alliance of Genome Resources disease annotations
Evidence codes: IEA electronic annotation

A cerebrooculofacioskeletal syndrome that has material basis in homozygous or compound heterozygous mutation in the ERCC1 gene on chromosome 19q13.

Associated genes (1):
- Ercc1 (excision repair cross-complementing rodent repair deficiency, complementation group 1): implicated via orthology, IEA based on ERCC1 (Hsa)

Identifier: DOID:0080914
Synonyms: COFS4; ERCC1-related condition; ERCC1-RELATED DISORDERS
Parent terms: is a cerebrooculofacioskeletal syndrome; is a arthrogryposis multiplex congenita; is a intellectual disability; is a cataract; is a Craniofacial Abnormalities
